Charcot-Marie-Tooth disease type 4F
Homo sapiens, GenCC gene-disease validity submissions

Identifier: MONDO:0013959

Genes (1):
- PRX (periaxin): strong (autosomal recessive, Ambry Genetics); strong (autosomal recessive, Labcorp Genetics (formerly Invitae)) PMID:614895 PMID:10839370; supportive (autosomal recessive, Orphanet) PMID:20301641
